Organism: Homo sapiens
Source: ChEA3 tissue library, colon
Content: genes co-expressed with the factor in samples of this tissue

Co-expressed genes (300):
BPIFA1, SF3A3P1, TOMM20P1, KRTAP5-1, FRG2KP, RP1-281H8.3, TNP2, AMD1P2, RP11-113D6.9, MRPL45P1, RP11-14N4.1, RP11-297L17.6, PPP2R2DP1, RP11-804H8.5, RP11-775B15.3, MTATP6P18, RP11-12N13.1, RP5-1100H13.3, CTB-60B18.17, RP11-312J18.3, RP11-601I15.1, GOLGA2P3Y, FAM90A20, MRPL3P1, TMA16P2,
CTC-458A3.1, RP11-718L23.1, AC011295.1, CTC-507E12.1, RPL6P21, FAM90A27P, PTBP1P, SLURP1, RP3-400B16.2, OACYLP, AC019206.1, RP11-190A12.7, CNOT4P1, IGSF21, AC096582.9, SLC18A3, PGGT1BP1, AC011530.4, RP11-149F8.3, CTAGE16P, OR11M1P, VWC2L, RP11-367J7.4, WFDC12, AC073150.6,
CBX3P9, AC068522.4, EIF5AP4, NUCKS1P1, AC098831.4, KB-1582A10.1, CLCA3P, KRTAP10-2, TLK1P1, BRAFP1, ARF1P2, RP11-457M11.6, CTB-50L17.14, RPS20P4, P2RX6, RP11-579D7.8, SNRPCP3, C12orf71, RPL21P110, RPS26P3, RP5-837I24.1, KRT18P62, RPS26P35, PSORS1C2, GJA1P1,
CH17-8C20.4, GAPDHP70, WWP1P1, PDZK1IP1, CIR1P2, UBE2L4, ZEB2P1, PPP2R1B, SETSIP, ENO4, CFL1P3, HMGB1P16, MUC1, RP3-417G15.1, RBM22P5, BNIP3P42, RPSAP3, ECRG4, PTTG2, SLC7A4, ERN2, CPB1, DRGX, CCL7, MTND2P21,
TRBV5-6, RP11-336N8.2, RP1-228H13.1, FOSL1P1, EIF4A2P4, CHGA, CTD-2643K12.1, KRT8P50, MTRNR2L5, MUSTN1, KCNK15, EIF4BP8, KRT18P9, RP11-989E6.11, RPL7L1P8, AC091633.2, TPM3P4, RPL4P2, RP11-462D18.2, RP11-307N16.7, RP11-275F13.3, RPL5P24, CRHBP, LRG1, KCNK17,
HS6ST1P1, RBMX2P3, RP11-1223D19.6, XDH, PTPRH, RP13-88F20.1, GIPR, MOGAT3, BAIAP2L2, FOXS1, CCDC24, PGAM1P12, KLK13, AC111200.7, AC006033.22, PNKDP1, RP11-417L14.1, KB-1683C8.1, PI3, FOXA2, RAB17, AC110615.1, FHIP1B, RAB6C, LCN15,
OR13I1P, COX8A, UBTFL11, PPIB, GAPDHP67, TMX2-CTNND1, ASS1P10, CAMSAP3, PKP3, RP11-694O4.1, CTD-2575K13.6, STARD10, MFSD6L, RASSF7, ZNF454, RP11-64B16.2, AC108479.2, ELMO3, NEUROG3, TNFRSF6B, GPR108, HNF1A, RP11-627K11.1, GOLGA2P10, BICDL2,
ERG28, SLC26A6, RP1-102E24.6, KRT16P1, RPL7AP73, CAPN8, GALE, IL17RE, NADSYN1, RSPO1, RP11-2G17.1, ARL6IP1P1, MGST2, ALS2CL, EPS8L1, FFAR4, SMIM5, GUSB, GSTT1, GADD45G, RP11-22B23.2, LNX1, DGAT1, ST3GAL4, MLPH,
IGFALS, CALY, LENG9, NUDT8, RP11-92K2.2, RP5-877J2.1, PSMC1P6, AC024937.6, RP1-319M7.2, EFNA4, P2RX4, SLC67A1, SERINC2, SDCBP2, PEX11G, CIB1, MTCO2P12, INSM1, RPSAP1, MMAB, LPCAT4, NPFF, PIPSL, ENTPD6, ZNF444,
PDCD6, HDHD3, SEMA4G, TRAPPC5, TRBV3-1, RP11-419M24.5, WFDC2, MVP, RP11-533F5.2, TMEM92, WDR13, BLCAP, TRAF6P1, EPN3, HECTD3, TTBK1, KIF4B, OAF, CCDC107, RLN1, HINT2, PPIAP1, SUMF1, CDHR5, VWA7,
EPS8L2, RFX6, TMEM63B, CDC42P3, WNK4, FAAH, MST1R, IFI6, FA2H, GGT6, TNFRSF11A, NALF1, GSTP1, C1QTNF12, CH17-260O16.1, USH1C, NAGLU, SPTSSA, GIPC1, ABCC12, ZG16B, IL31RA, IL22RA1, SC22CB-1E7.1, SST,
RFLNA, RBMX2P2, RIPK3, KCNH4, VSIG2, EPHA10, CTD-2369P2.12, UNC5CL, FOXA3, GTF2IP23, OSTCP1, MARK2, SEMA4B, TMEM53, SH3GLB2, SLX9P1, CRIPTO3, SDHAP3, ANXA2P2, TP53I3, LAD1, ADCK5, IGKV3D-7, COQ4, TMEM234

Transcription factor: PAX4 (paired box 4)
